Transcription factor: ZNF621 (zinc finger protein 621)
Species: Homo sapiens
Database: ChEA3 tissue library, innate immunity
Content: genes co-expressed with the factor in samples of this tissue

Co-expressed genes (300):
AGO3, SMG1, PRRC2C, USP34, PHC3, KMT2C, SLMAP, AVL9, TRIM33, ZC3H11A, BRD10, GATAD2B, ZNF587, SECISBP2L, CDK13, ATXN2, ZNF609, LCOR, ARFGEF1, RBM33, ESCO1, RFX7, TNRC6A, MYSM1, EP400,
NHLRC2, RBM26, HECTD4, ARID1B, GCC2, NR2C2, ANKRD17, ANKRD36, USF3, GON4L, ZNF518A, CHD6, MINDY2, HERC2P9, BDP1, UBXN7, TAF1, ZNF24, ASH1L, TASOR, CHD9, HP1BP3, PIK3C3, WNK1, ZNF264,
SRCAP, SPEN, ROCK2, TAOK1, DDX17, KMT2A, ZNF445, POGZ, TTC17, ATG2B, NCOR1, ZKSCAN8, SP1, DCAF10, EP300, DBT, NKTR, SLC35E1, SETD2, HUWE1, RALGAPB, BICRAL, HERC1, ARID1A, MBTD1,
LRIG2, LATS1, UBN2, ZNF8, ARIH1, VPS13A, LPP, USP49, BMS1P1, TSHZ1, LRRC37A3, CELF1, GPATCH8, DLG1, PHIP, ROCK1, HOOK3, NSD1, PDP2, UBR5, MRTFB, N4BP2L2, DPY19L3, KHDC4, ZNF714,
RLIM, ZNF37A, RNMT, SCAF8, GOLGB1, ZNF605, PRDM10, PRP4K, STAG3L5P, MARF1, MBD5, SLC25A36, TCERG1, GPALPP1, DIDO1, ICE2, UBE4B, ZBTB37, TUT4, STARD9, TET3, RAB3GAP2, TIGD1, THOC2, NIPBL,
HYCC2, GFPT1, ZNF37BP, RPRD2, WASH5P, BIRC6, KIAA1143, GOLGA3, SRRM1, MIGA1, KANSL1, NF1, CBFA2T2, OTUD7B, CBL, VPS13B, ZNF451, PRR14L, USP54, RP11-619A10.1, U2SURP, PPP1R12B, KAT6B, KIF5B, RP11-1070B7.1,
MKLN1, HERC2, SMG1P7, ZNF431, R3HDM2, PPP1R12A, CREBBP, SIN3A, PHF3, TTBK2, SREBF2, BPTF, ZMYM4, RALGAPA2, KMT2E, SHPRH, ATXN7, ANKRD36C, TNRC6B, PM20D2, ZKSCAN1, MYCBP2, CCDC30, FRYL, LRRC37BP1,
BAZ2B, CHD4, CCAR1, DCAF8, FAM193A, ZNF236, PPP4R3B, NSUN5P1, TCF20, ALG10B, KAT6A, ATM, NFAT5, MED14, BLTP1, HIPK2, TBL1XR1, SCAND2P, INTS6, IREB2, REST, MED1, INO80D, TTC14, QSER1,
MTR, PHF20L1, SETD5, ZNF841, NEMF, WIPF2, SF3B1, PRKAR1A, VHL, ZNF292, PEX1, HIPK1, RGPD8, EPM2AIP1, CTC-471F3.5, SMARCC1, SON, PNISR, FLVCR1, CROCCP3, TRIP11, BIVM-ERCC5, HELZ, ATL2, ZBTB44,
PUM1, ZBTB35, RANBP2, EPB41L4A, ZNF776, ANGEL2, ZC3H14, PURA, TUBE1, AKAP9, ZNF623, MT-ND5, CDKL5, MAN1A2, POU2F1, BLOC1S6, SMC5, FRY, MIB1, GPSM2, DDX6, PEX26, ZMYND8, RNPC3, PTAR1,
PDS5A, HERC2P2, SLC12A6, TCEANC2, GTF2IP20, RPL32P3, GARRE1, CLASP1, SRRM2, CDK12, UGGT2, MPV17L, ZMYM3, RALGAPA1, CHD8, RPAP2, OTUD3, CCDC14, INTS3, SREK1, MIPOL1, GAPVD1, KIAA1328, SLC60A2, MED13L,
NUDT4, ZNF644, RFC1, EIF4G2, STK35, PUS7L, ARID4A, ZNF677, MED12, VPS13D, ASTN2, SLTM, BPNT2, RCOR3, GTF2IP12, MACF1, ASXL2, UBAP2, TPR, LONRF2, GPATCH2L, STARD4, BCLAF3, SYNRG, PBRM1
